# Jackson-Weiss syndrome

Organism: Drosophila melanogaster
Source: Alliance of Genome Resources disease annotations
Evidence codes: IEA electronic annotation

A syndrome characterized by craniosynostosis, midfacial hypoplasia, and foot malformations that has material basis in heterozygous mutation in the FGFR2 gene on chromosome 10q26.13.

Associated genes (2):
- btl (breathless): implicated via orthology, IEA based on FGFR1 (Hsa), FGFR2 (Hsa)
- htl (heartless): implicated via orthology, IEA based on FGFR1 (Hsa), FGFR2 (Hsa)

Identifier: DOID:0111337
Synonyms: acrocephalosyndactyly Jackson Weiss type; craniosynostosis, midfacial hypoplasia, and foot abnormalities; craniosynostosis-midfacial hypoplasia-foot abnormalities syndrome; enlarged great toes and craniofacial abnormalities; JWS
Parent terms: is a autosomal recessive disease; is a syndrome; is a craniosynostosis; is a Congenital Foot Deformities
